Granular corneal dystrophy type I
Homo sapiens, Orphanet rare diseases and associated genes

Type I granular corneal dystrophy (GCDI) is a rare form of stromal corneal dystrophy characterized by multiple small deposits in the superficial central corneal stroma, and progressive visual impairment, which may sometimes be severe.

Identifier: ORPHA:98962
Parent terms: is a Stromal corneal dystrophy

Associated genes (1):
- TGFBI (transforming growth factor beta induced): disease-causing germline mutation(s), PMID:21264234
